microRNA set: MEIS1-AS3
Species: Homo sapiens
Database: miEAA, NPInter mature

microRNAs (1):
- hsa-miR-106a-3p
